Organism: Mus musculus
Source: miEAA, GO Annotations indirect mature

microRNAs (54):
mmu-let-7a-5p, mmu-let-7b-5p, mmu-let-7c-5p, mmu-let-7d-5p, mmu-let-7e-5p, mmu-let-7f-5p, mmu-let-7g-5p, mmu-let-7i-5p, mmu-miR-1199-5p, mmu-miR-124-3p, mmu-miR-145a-5p, mmu-miR-15a-5p, mmu-miR-181a-5p, mmu-miR-185-5p, mmu-miR-1897-5p, mmu-miR-1903, mmu-miR-190a-5p, mmu-miR-1912-3p, mmu-miR-1961, mmu-miR-199a-5p, mmu-miR-19b-3p, mmu-miR-1b-5p, mmu-miR-2861, mmu-miR-301b-3p, mmu-miR-3057-5p,
mmu-miR-3059-5p, mmu-miR-3065-5p, mmu-miR-3086-3p, mmu-miR-3091-3p, mmu-miR-328-3p, mmu-miR-331-3p, mmu-miR-344d-3p, mmu-miR-344e-3p, mmu-miR-3473a, mmu-miR-3473c, mmu-miR-369-3p, mmu-miR-374b-5p, mmu-miR-410-3p, mmu-miR-466b-3p, mmu-miR-466c-3p, mmu-miR-466f-3p, mmu-miR-466m-3p, mmu-miR-466o-3p, mmu-miR-466p-3p, mmu-miR-486a-5p, mmu-miR-486b-5p, mmu-miR-532-3p, mmu-miR-574-5p, mmu-miR-669b-5p, mmu-miR-687,
mmu-miR-692, mmu-miR-7b-5p, mmu-miR-882, mmu-miR-98-5p

microRNA set: serotonin metabolic process (GO:0042428)
